microRNA set: PELI3
Species: Homo sapiens
Database: miEAA, miRTarBase mature

microRNAs (8):
hsa-miR-4469, hsa-miR-4786-3p, hsa-miR-5003-3p, hsa-miR-587, hsa-miR-6778-3p, hsa-miR-7109-3p, hsa-miR-7843-3p, hsa-miR-885-5p
